Relations of Homo sapiens MTMR8 in curated interaction databases, through Pathway Commons

MTMR8 interacts with AATK (IntAct/BioGRID) [PMID 28065597]; ARL11 (IntAct/BioGRID) [PMID 28514442, 33961781]; CARM1 (BioGRID) [PMID 27432908]; CCT6B (BioGRID) [PMID 28675297]; CCT8L1P (BioGRID) [PMID 27432908]; CDK4 (BioGRID) [PMID 27432908]; DNAJA2 (BioGRID) [PMID 33961781]; EFNB3 (BioGRID) [PMID 33961781]; EGFR (BioGRID) [PMID 28065597]; ERBB3 (IntAct/BioGRID) [PMID 28065597]; GUCD1 (BioGRID) [PMID 33961781]; HSP90AB3P (BioGRID) [PMID 28675297]; HSPD1 (BioGRID) [PMID 28675297]; IMPDH1 (IntAct/BioGRID) [PMID 28514442, 33961781]; MADD (IntAct/BioGRID) [PMID 25659891, 27880917]; MTMR7 (IntAct/BioGRID) [PMID 28514442, 33961781]; MTMR9 (IntAct/DIP/BioGRID/HPRD) [PMID 16189514, 22647598, 25659891, 27432908, 27880917, 28514442 and 3 more]; SOAT1 (BioGRID) [PMID 27432908]; STIP1 (BioGRID) [PMID 27432908, 28675297]; TAB1 (BioGRID) [PMID 27432908, 28675297]; TOP3B (BioGRID) [PMID 35748872]; TUBB6 (IntAct/BioGRID) [PMID 27880917]; TXNDC5 (BioGRID) [PMID 27432908].